metal cation:proton antiporter activity
Macaca mulatta, Gene Ontology annotations

Enables the transfer of a solute or solutes from one side of a membrane to the other according to the reaction: metal ion(in) + H+(out) = metal ion(out) + H+(in).

Identifier: GO:0051139
Synonyms: metal ion:hydrogen antiporter activity; metal ion:proton antiporter activity
Parent terms: is a proton transmembrane transporter activity; is a metal cation:monoatomic cation antiporter activity
Child terms with annotated genes: lithium:proton antiporter activity (1); calcium:proton antiporter activity (2); sodium:proton antiporter activity (16); potassium:proton antiporter activity (12); zinc:proton antiporter activity (3)
Aspect: molecular function
Evidence codes: IBA biological aspect of ancestor; IEA electronic annotation

Genes annotated directly (1):
- SLC11A1 (solute carrier family 11 member 1): enables, IBA; IEA

Further genes annotated to more specific terms (22):
LETM1, SLC9D1, SLC9A7, SLC9A5, SLC9A4, GHITM, SLC9B2, SLC9A8, SLC30A2, SLC38A5, SLC9C1, SLC30A8, SLC9A1, SLC9C2, SLC9A3, SLC9A9, SLC9B1, SLC9A2, SLC30A1, CHP1, SLC9A6, SLC38A3
